Kinase: NLK (nemo like kinase)
Organism: Homo sapiens
Source: KEA3, mentha library
Content: binding partners from mentha

Interacting proteins (58):
- KRTAP4-2 (keratin associated protein 4-2)
- GRN (granulin precursor)
- CNOT12 (CCR4-NOT transcription complex subunit 12)
- UBAP2L (ubiquitin associated protein 2 like)
- PASK (PAS domain containing serine/threonine kinase)
- SDR16C5 (short chain dehydrogenase/reductase family 16C member 5)
- TAB2 (TGF-beta activated kinase 1 (MAP3K7) binding protein 2)
- CCP110 (centriolar coiled-coil protein 110)
- MYBL1 (MYB proto-oncogene like 1)
- ATXN1 (ataxin 1)
- TFDP1 (transcription factor Dp-1)
- RANBP2 (RAN binding protein 2)
- USP4 (ubiquitin specific peptidase 4)
- KDF1 (keratinocyte differentiation factor 1)
- CTNNB1 (catenin beta 1)
- RCHY1 (ring finger and CHY zinc finger domain containing 1)
- MAP3K7 (mitogen-activated protein kinase kinase kinase 7)
- MYBL2 (MYB proto-oncogene like 2)
- SKI (SKI proto-oncogene)
- TP53 (tumor protein p53)
- SMAD4 (SMAD family member 4)
- FBXW5 (F-box and WD repeat domain containing 5)
- CUL1 (cullin 1)
- ZHX3 (zinc fingers and homeoboxes 3)
- FAM222B (family with sequence similarity 222 member B)
- PKM (pyruvate kinase M1/2)
- LEF1 (lymphoid enhancer binding factor 1)
- RANGAP1 (Ran GTPase activating protein 1)
- MYB (MYB proto-oncogene, transcription factor)
- SKP2 (S-phase kinase associated protein 2)
- NDOR1 (NADPH dependent diflavin oxidoreductase 1)
- CNOT2 (CCR4-NOT transcription complex subunit 2)
- MDM2 (MDM2 proto-oncogene)
- TLE3 (TLE family member 3, transcriptional corepressor)
- FBXW4 (F-box and WD repeat domain containing 4)
- KPNB1 (karyopherin subunit beta 1)
- SHANK2 (SH3 and multiple ankyrin repeat domains 2)
- OBI1 (ORC ubiquitin ligase 1)
- CNOT11 (CCR4-NOT transcription complex subunit 11)
- TRPS1 (transcriptional repressor GATA binding 1)
- BACH1 (BTB domain and CNC homolog 1)
- ASGR1 (asialoglycoprotein receptor 1)
- CNOT3 (CCR4-NOT transcription complex subunit 3)
- HIPK2 (homeodomain interacting protein kinase 2)
- KRTAP5-9 (keratin associated protein 5-9)
- NLK (nemo like kinase)
- FOXO3 (forkhead box O3)
- CREBBP (CREB binding lysine acetyltransferase)
- KRTAP5-6 (keratin associated protein 5-6)
- FOXO1 (forkhead box O1)
- FAM222A (family with sequence similarity 222 member A)
- CEP97 (centrosomal protein 97)
- KRTAP10-3 (keratin associated protein 10-3)
- FOXO4 (forkhead box O4)
- TCF7L2 (transcription factor 7 like 2)
- QRICH1 (glutamine rich 1)
- STAT3 (signal transducer and activator of transcription 3)
- ELAVL1 (ELAV like RNA binding protein 1)
